# Boomerang dysplasia

Organism: Homo sapiens
Source: DISEASES (Jensen lab), knowledge channel; confidence from 1 to 5

An osteochondrodysplasia that is characterized by severe dwarfism, dislocated joints, club feet, distinctive facies and dysplastic tubular bones with boomerang-like bowing, has material basis in heterozygous mutation in the FLNB gene on chromosome 3p14.

Genes annotated directly (1):
- FLNB (filamin B): confidence 5, MedlinePlus

Identifier: DOID:0050680
Synonyms: boomerang-like skeletal dysplasia; dwarfism with short, bowed, rigid limbs and characteristic facies; Piepkorn dysplasia
Parent terms: is a osteochondrodysplasia; is a Facies; is a Dwarfism
